Disease: inflammatory bowel disease 13
Species: Danio rerio
Database: Alliance of Genome Resources disease annotations
Description: An inflammatory bowel disease that has material basis in variation in the ABCB1 gene on chromosome 7q21.1.
Identifier: DOID:0110893
Synonyms: ABCB1-RELATED CONDITION; IBD13
Parent terms: is a monogenic disease; is a inflammatory bowel disease
Evidence codes: IEA electronic annotation

Associated genes (1):
- abcb4 (ATP binding cassette subfamily B member 4): implicated via orthology, IEA based on ABCB1 (Hsa), Abcb1a (Mmu)
